Organism: Homo sapiens
Source: Enrichr library Jensen DISEASES
Set type: genes associated with a disease
Resource: http://diseases.jensenlab.org/

Genes (15):
- ACP1 (acid phosphatase 1)
- AIG1 (androgen induced 1)
- ARPC1A (actin related protein 2/3 complex subunit 1A)
- CABP1 (calcium binding protein 1)
- CABP5 (calcium binding protein 5)
- CD79A (CD79a molecule)
- CPA5 (carboxypeptidase A5)
- IGLL5 (immunoglobulin lambda like polypeptide 5)
- KRT9 (keratin 9)
- MND1 (meiotic nuclear divisions 1)
- MYO1B (myosin IB)
- MYO1C (myosin IC)
- NUDT21 (nudix hydrolase 21)
- PRDX5 (peroxiredoxin 5)
- TPSAB1 (tryptase alpha/beta 1)

Set: Amebiasis
